ZNF280B (zinc finger protein 280B)
Homo sapiens, ChEA3 tissue library, other lower GI

Content: genes co-expressed with the factor in samples of this tissue

Co-expressed genes (300):
LLNLR-285B5.1, SEC61A2, DCBLD2, LMAN1, RDX, ERBB4, FAM120C, TSEN15, SRP72, SENP1, ERCC6L, KLHL14, GULP1, SMC1B, CAMSAP2, RP11-210N13.1, WWC2, JADE3, ZNF29P, ZNF391, PHF6, LIN9, MTFR2, USP14, LSM14A,
ZNF146, ZNF260, LZTFL1, SLC39A10, SPIN4, HOMER1, IMPG2, MED1, RNGTT, TSNAX-DISC1, RASSF8, TAF9B, CLHC1, ZBED8, ZNF607, RIMOC1, GTF2A1, MED21, BTF3L4, PHTF1, ZFP69B, SUV39H2, MTX3, IFT80, SLAIN2,
RP11-598P20.3, SAV1, ZFP28, RP11-548H18.2, DCAF17, MAK16, TFB2M, SOCS4, ZFP2, PABPC4L, MBTPS2, B3GALNT1, VWDE, DSCC1, TLK1, CBLL1, WDHD1, FXR1, NKRF, RAD50, AC073415.2, THNSL1, FAM169A, BEND6, OPN1SW,
PCDH19, YIPF6, ENPP5, CDC73, RP11-564D11.3, BMPR1B, PRKAA2, AGGF1P8, KPNA3, TMEM170B, RP11-453E17.4, ZNF184, C18orf54, HAUS6, E2F7, FKTN, TCEA1, UBLCP1, ZNF585B, STYX, TCERG1, GUF1, ZFP69, TRIM33, HMMR,
YY2, TRAPPC6B, RTKN2, CSE1L, EIF2S1, SEPTIN14, ZNF354C, FZD6, RBBP9, TMED10, FRS2, ZWILCH, G2E3, RP11-30L15.4, GLYAT, C5orf22, LAMP2, GOLPH3L, FBXL17, MANEA, PEX3, AC026348.1, CEP55, CHIC1, TMTC3,
OCLM, CCDC160, ZNF93, ZNF507, SUZ12, PRPF40A, GPR180, VN1R108P, RP11-526D8.11, CARF, DGKE, CNKSR2, CHM, TEX56P, CIP2A, MAP9, TIGD7, FAM171B, FANCB, HSPA4, AC069282.6, ZNF726, GNPDA2, DDX20, XPR1,
ARL6, ZDHHC2, WDR35, PPAT, MYBL1, MDH1B, NXT2, BCLAF1, CENPI, ZNF572, RUMY4, ZBTB33, OR51B4, TMED8, PCDHB12, TMEM263, QSER1, RP5-864K19.6, ABCE1, SYCP2, BBX, GORAB, CNTNAP3P1, CHML, RAD54B,
RP13-210D15.8, MSL2, SLC30A6, PATE2, EFCAB7, KDM1B, TRIM23, VN1R81P, OXR1, APLF, ZNF658B, ALKBH8, SPATA31H1, RP3-382I10.7, NAA15, RUFY2, UBE2FP3, RP11-777F6.3, SSR1, NHS, GTF2H2C_2, INSL4, TRIM37, AACSP1, POT1,
PDE6C, WDR36, SCML2, FBXO5, INTS2, HSPA13, SPIN3, PRPS1P2, ZBTB21, ZXDB, ASF1A, GMPS, DHX36, RP3-468K18.6, AADACL3, MTCYBP14, AC007000.10, RP11-29O13.1, RAB11FIP2, CATSPERE, ZFP1, RP11-678L1.1, ZNF25, BNIP3P39, BNIP3P17,
REST, CALM2P2, CCDC138, CEP128, CBFB, CTD-2623N2.3, ELOVL4, SPRTN, C21orf91, TRUB1, RP11-603J24.9, PJVK, SLX4IP, SEC63, RP11-410L14.1, FIGN, ZNF709, ZNF860, MSANTD3-TMEFF1, PTPN4, C4orf46, FOXD4L5, SMARCAD1, ZNF107, SYNCRIP,
U2SURP, IMPACT, INTS13, RP11-722G7.1, RPGRIP1L, DPY19L2P1, PLK4, OTUD4, ZBTB6, TUBE1, ZNF879, EEF1AKMT3, COPS2, CTC-493P15.2, PABPC1P7, ZNF569, SIX4, ZNF727, CRYZP1, TMEFF1, SAMD12, STIL, MTPN, ARL13A, ERGIC2,
RP11-686D22.3, EPM2AIP1, POLE2, PSIP1, MOSPD2, RCN2, SPRY3, MAPK1IP1L, CFAP97, DPY19L3, GCFC2, ZNF92, PARPBP, CCNT1, WDSUB1, AP3M1, SLC22A16, NEDD1, DDIAS, DUS4L, JMY, RPS20P4, NUCKS1, ALCAM, ERI1
